Intracranial Thrombosis
Homo sapiens, Harmonizome dataset HuGE Navigator Gene-Phenotype Associations

Set type: phenotype
Association: gene-phenotype associations by automated GWAS curation
Measurement: genetic association by text-mining

Genes (31):
ABCA1, APOE, CBS, CCL11, CCL5, COMT, CPB2, CYBA, EDN1, EDNRA, F12, F2, F5, F7, HFE, HIF1A, IL6, ITGB2, ITGB3, JAK2, LIPG, MBL2, MTHFR, PROCR, PROZ,
SELE, SERPINC1, SERPINE1, TAF1, TNFSF4, TP53
